Organism: Homo sapiens
Source: miEAA, NPInter mature

microRNAs (26):
- hsa-miR-1200
- hsa-miR-1224-3p
- hsa-miR-141-3p
- hsa-miR-182-3p
- hsa-miR-1827
- hsa-miR-195-3p
- hsa-miR-204-5p
- hsa-miR-21-3p
- hsa-miR-211-5p
- hsa-miR-218-1-3p
- hsa-miR-3123
- hsa-miR-3125
- hsa-miR-3131
- hsa-miR-3159
- hsa-miR-3160-3p
- hsa-miR-3169
- hsa-miR-3188
- hsa-miR-3192-5p
- hsa-miR-423-3p
- hsa-miR-4287
- hsa-miR-4329
- hsa-miR-544b
- hsa-miR-587
- hsa-miR-611
- hsa-miR-650
- hsa-miR-877-3p

microRNA set: ZWILCH
